# PMC10363146-41598 2023 38681 MOESM1 ESM.pdf-497-AAK1 AAK1

Organism: Homo sapiens
Source: Enrichr library Rummagene kinases
Set type: gene sets mined from supplementary tables of open-access papers
Resource: https://rummagene.com/

Genes (25):
RHOB TANGO6 LIX1L SLC25A37 COLGALT1 NPAS1 SERPINE1 OSGIN2 PSMA1 CYP51A1 ARHGAP29 DNAH12 LRIG2 HEATR5A UTP4 DEFB1 EIF4A2 PLAGL1 GBE1 CPOX KCNJ8 CLIP1 MTERF4 MAFG RWDD3

Study: PMC10363146
